# IGLV1-47

Organism: Homo sapiens
Source: miEAA, miRTarBase mature

microRNAs (1):
- hsa-miR-335-5p
